Organism: Homo sapiens
Source: Harmonizome dataset HPO Gene-Disease Associations
Set type: phenotype
Association: gene-phenotype associations by mapping disease genes to disease phenotypes
Measurement: association by data aggregation

Genes (8):
CYP11B1 NR3C2 SCNN1G KCNJ5 AVPR2 HSD11B2 CACNA1D SCNN1B

Gene set: abnormal circulating renin
Link: http://compbio.charite.de/hpoweb/showterm?id=HP:0040084
